Organism: Homo sapiens
Source: Enrichr library Jensen COMPARTMENTS
Set type: proteins located in a subcellular compartment
Resource: http://compartments.jensenlab.org/

Genes (35):
- ATG16L1 (autophagy related 16 like 1)
- B3GAT2 (beta-1,3-glucuronyltransferase 2)
- BNIP3 (BCL2 interacting protein 3)
- BNIP3L (BCL2 interacting protein 3 like)
- CASP3 (caspase 3)
- CAT (catalase)
- CBS (cystathionine beta-synthase)
- CYP2E1 (cytochrome P450 family 2 subfamily E member 1)
- DAO (D-amino acid oxidase)
- DHFR (dihydrofolate reductase)
- ECHDC1 (ethylmalonyl-CoA decarboxylase 1)
- GCLC (glutamate-cysteine ligase catalytic subunit)
- GLRX (glutaredoxin)
- GPX2 (glutathione peroxidase 2)
- GRM3 (glutamate metabotropic receptor 3)
- GSR (glutathione-disulfide reductase)
- GSX1 (GS homeobox 1)
- GSX2 (GS homeobox 2)
- HMOX1 (heme oxygenase 1)
- HNF1A (HNF1 homeobox A)
- LPIN1 (lipin 1)
- MOGS (mannosyl-oligosaccharide glucosidase)
- NFE2L2 (NFE2 like bZIP transcription factor 2)
- PPP1R1B (protein phosphatase 1 regulatory inhibitor subunit 1B)
- REXO1L1P (REXO1 like 1, pseudogene)
- SEPTIN6 (septin 6)
- SMOC1 (SPARC related modular calcium binding 1)
- SMYD2 (SET and MYND domain containing 2)
- STMN1 (stathmin 1)
- SYNC (syncoilin, intermediate filament protein)
- SYT1 (synaptotagmin 1)
- TIGAR (TP53 induced glycolysis regulatory phosphatase)
- TMEM37 (transmembrane protein 37)
- TP53 (tumor protein p53)
- YAP1 (Yes1 associated transcriptional regulator)

Gene set: Glutathione synthase complex
